retinal pigment epithelium
Sus scrofa, TISSUES (Jensen lab), knowledge channel; confidence from 1 to 5

The pigment cell layer that nourishes the retinal cells, located just outside the retina and attached to the choroid.

Identifier: BTO:0001177
Parent terms: is a epithelium; part of retina
Aspect: BrendaTissueOBO

Genes annotated directly (1):
- CDH3 (cadherin 3): confidence 4, UniProtKB-RC
